HMGB3P18
Homo sapiens, miEAA, NPInter mature

microRNAs (2):
hsa-miR-379-3p, hsa-miR-506-3p
